regulation of mitotic centrosome separation
Homo sapiens, Gene Ontology annotations

Any process that modulates the frequency, rate or extent of the separation of duplicated centrosome components at the beginning of mitosis.

Identifier: GO:0046602
Parent terms: is a regulation of cell cycle process
Regulates: regulates mitotic centrosome separation
Child terms with annotated genes: negative regulation of mitotic centrosome separation (1); positive regulation of mitotic centrosome separation (2)
Aspect: biological process
Evidence codes: IDA direct assay; IMP mutant phenotype; TAS traceable author statement

Genes annotated directly (5):
- MAP9 (microtubule associated protein 9): involved in, IMP PMID:16049101
- CEP85 (centrosomal protein 85): involved in, IMP PMID:26220856
- CHEK1 (checkpoint kinase 1): involved in, IDA PMID:15311285
- NEK2 (NIMA related kinase 2): involved in, TAS PMID:16280549; IMP PMID:26220856
- KIF11 (kinesin family member 11): involved in, IMP PMID:15843429

Further genes annotated to more specific terms (3):
KIF25, NSFL1C, UBXN2B
